norepinephrine binding
Mus musculus, Gene Ontology annotations

Binding to norepinephrine, (3,4-dihydroxyphenyl-2-aminoethanol), a hormone secreted by the adrenal medulla and a neurotransmitter in the sympathetic peripheral nervous system and in some tracts of the CNS. It is also the biosynthetic precursor of epinephrine.

Identifier: GO:0051380
Synonyms: noradrenaline binding
Parent terms: is a cation binding; is a catecholamine binding
Aspect: molecular function
Evidence codes: IBA biological aspect of ancestor; IEA electronic annotation; ISO sequence orthology; ISS sequence or structural similarity

Genes annotated directly (4):
- Adrb3 (adrenergic receptor, beta 3): contributes to, ISS; ISO | enables, ISO
- Adra2a (adrenergic receptor, alpha 2a): enables, IEA; ISO
- Drd4 (dopamine receptor D4): enables, IEA; ISO
- Adrb2 (adrenergic receptor, beta 2): enables, ISS; IBA; IEA; ISO
